Organism: Homo sapiens
Source: miEAA, miRBase Seed family mature

microRNAs (1):
hsa-miR-3074-3p

microRNA set: AUAUCAG
